# SYNJ1

Organism: Homo sapiens
Source: Harmonizome dataset Pathway Commons Protein-Protein Interactions
Set type: interacting protein
Association: protein-protein associations from low-throughput or high-throughput protein-protein interaction data
Measurement: association by data aggregation

synaptojanin 1. This gene encodes a phosphoinositide phosphatase that regulates levels of membrane phosphatidylinositol-4,5-bisphosphate. As such, expression of this enzyme may affect synaptic transmission and membrane trafficking. Multiple transcript variants encoding different isoforms have been found for this gene. [provided by RefSeq, Sep 2011] (NCBI Entrez Gene Database, 8867)

Genes (142):
- AGER (advanced glycosylation end-product specific receptor)
- AMPH (amphiphysin)
- AP2A1 (adaptor related protein complex 2 subunit alpha 1)
- AP2M1 (adaptor related protein complex 2 subunit mu 1)
- ARAP1 (ArfGAP with RhoGAP domain, ankyrin repeat and PH domain 1)
- ARHGAP12 (Rho GTPase activating protein 12)
- ARHGAP20 (Rho GTPase activating protein 20)
- ARPC1A (actin related protein 2/3 complex subunit 1A)
- ARPC1B (actin related protein 2/3 complex subunit 1B)
- ARPC5 (actin related protein 2/3 complex subunit 5)
- ARPC5L (actin related protein 2/3 complex subunit 5 like)
- ASAP1 (ArfGAP with SH3 domain, ankyrin repeat and PH domain 1)
- ASAP2 (ArfGAP with SH3 domain, ankyrin repeat and PH domain 2)
- BCR (BCR activator of RhoGEF and GTPase)
- BIN1 (bridging integrator 1)
- CBL (Cbl proto-oncogene)
- CBLB (Cbl proto-oncogene B)
- CD2AP (CD2 associated protein)
- CD2BP2 (CD2 cytoplasmic tail binding protein 2)
- CDK5 (cyclin dependent kinase 5)
- CLTA (clathrin light chain A)
- CLTC (clathrin heavy chain)
- CSK (C-terminal Src kinase)
- CSRP1 (cysteine and glycine rich protein 1)
- CTTN (cortactin)
- DENND1A (DENN domain containing 1A)
- DIAPH1 (diaphanous related formin 1)
- DNM1 (dynamin 1)
- DNM2 (dynamin 2)
- DNM3 (dynamin 3)
- DOCK4 (dedicator of cytokinesis 4)
- DOCK5 (dedicator of cytokinesis 5)
- EFNB1 (ephrin B1)
- EFNB2 (ephrin B2)
- EFNB3 (ephrin B3)
- EGF (epidermal growth factor)
- EGFR (epidermal growth factor receptor)
- ELMO2 (engulfment and cell motility 2)
- EPHB2 (EPH receptor B2)
- EPN1 (epsin 1)
- EPS15 (epidermal growth factor receptor pathway substrate 15)
- EPS15L1 (epidermal growth factor receptor pathway substrate 15 like 1)
- ERRFI1 (ERBB receptor feedback inhibitor 1)
- FAU (FAU ubiquitin like and ribosomal protein S30 fusion)
- FGD6 (FYVE, RhoGEF and PH domain containing 6)
- FNBP4 (formin binding protein 4)
- FRS2 (fibroblast growth factor receptor substrate 2)
- GAB1 (GRB2 associated binding protein 1)
- GAB2 (GRB2 associated binding protein 2)
- GAREM1 (GRB2 associated regulator of MAPK1 subtype 1)
- GAREM2 (GRB2 associated regulator of MAPK1 subtype 2)
- GIT1 (GIT ArfGAP 1)
- GRB2 (growth factor receptor bound protein 2)
- HACD3 (3-hydroxyacyl-CoA dehydratase 3)
- HGS (hepatocyte growth factor-regulated tyrosine kinase substrate)
- HUNK (hormonally up-regulated Neu-associated kinase)
- IGF2BP1 (insulin like growth factor 2 mRNA binding protein 1)
- INPPL1 (inositol polyphosphate phosphatase like 1)
- IRS1 (insulin receptor substrate 1)
- IRS2 (insulin receptor substrate 2)
- IRS4 (insulin receptor substrate 4)
- ITSN1 (intersectin 1)
- KHDRBS1 (KH RNA binding domain containing, signal transduction associated 1)
- KIRREL1 (kirre like nephrin family adhesion molecule 1)
- MAP4K3 (mitogen-activated protein kinase kinase kinase kinase 3)
- MAP4K5 (mitogen-activated protein kinase kinase kinase kinase 5)
- MYCBP (MYC binding protein)
- MYO1E (myosin IE)
- NCK1 (NCK adaptor protein 1)
- NCKAP1 (NCK associated protein 1)
- NECAP1 (NECAP endocytosis associated 1)
- NECAP2 (NECAP endocytosis associated 2)
- NISCH (nischarin)
- ODR4 (odr-4 GPCR localization factor homolog)
- PACSIN1 (protein kinase C and casein kinase substrate in neurons 1)
- PACSIN2 (protein kinase C and casein kinase substrate in neurons 2)
- PACSIN3 (protein kinase C and casein kinase substrate in neurons 3)
- PIK3AP1 (phosphoinositide-3-kinase adaptor protein 1)
- PIK3C2B (phosphatidylinositol-4-phosphate 3-kinase catalytic subunit type 2 beta)
- PIK3CA (phosphatidylinositol-4,5-bisphosphate 3-kinase catalytic subunit alpha)
- PIK3CB (phosphatidylinositol-4,5-bisphosphate 3-kinase catalytic subunit beta)
- PIK3R1 (phosphoinositide-3-kinase regulatory subunit 1)
- PIK3R2 (phosphoinositide-3-kinase regulatory subunit 2)
- PIK3R3 (phosphoinositide-3-kinase regulatory subunit 3)
- PLCG1 (phospholipase C gamma 1)
- PPM1B (protein phosphatase, Mg2+/Mn2+ dependent 1B)
- PPP1CA (protein phosphatase 1 catalytic subunit alpha)
- PPP1CC (protein phosphatase 1 catalytic subunit gamma)
- PPP3CA (protein phosphatase 3 catalytic subunit alpha)
- PPP5C (protein phosphatase 5 catalytic subunit)
- PSTPIP2 (proline-serine-threonine phosphatase interacting protein 2)
- PTPN11 (protein tyrosine phosphatase non-receptor type 11)
- PTPN12 (protein tyrosine phosphatase non-receptor type 12)
- PTPN18 (protein tyrosine phosphatase non-receptor type 18)
- PTPRJ (protein tyrosine phosphatase receptor type J)
- RADIL (Rap associating with DIL domain)
- RBBP6 (RB binding protein 6, ubiquitin ligase)
- SH2D5 (SH2 domain containing 5)
- SH3BP1 (SH3 domain binding protein 1)
- SH3GL1 (SH3 domain containing GRB2 like 1, endophilin A2)
- SH3GL2 (SH3 domain containing GRB2 like 2, endophilin A1)
- SH3GL3 (SH3 domain containing GRB2 like 3, endophilin A3)
- SH3GLB1 (SH3 domain containing GRB2 like, endophilin B1)
- SH3KBP1 (SH3 domain containing kinase binding protein 1)
- SH3PXD2A (SH3 and PX domains 2A)
- SH3PXD2B (SH3 and PX domains 2B)
- SHC1 (SHC adaptor protein 1)
- SIRPA (signal regulatory protein alpha)
- SLAIN2 (SLAIN family member 2)
- SLC25A13 (solute carrier family 25 member 13)
- SLC25A5 (solute carrier family 25 member 5)
- SLC25A6 (solute carrier family 25 member 6)
- SNAP91 (synaptosome associated protein 91)
- SNX18 (sorting nexin 18)
- SNX9 (sorting nexin 9)
- SORBS2 (sorbin and SH3 domain containing 2)
- SOS1 (SOS Ras/Rac guanine nucleotide exchange factor 1)
- SOS2 (SOS Ras/Rho guanine nucleotide exchange factor 2)
- SPINDOC (spindlin interactor and repressor of chromatin binding)
- STAMBP (STAM binding protein)
- TAB1 (TGF-beta activated kinase 1 (MAP3K7) binding protein 1)
- TAF1 (TATA-box binding protein associated factor 1)
- TEC (tec protein tyrosine kinase)
- TF (transferrin)
- TNK2 (tyrosine kinase non receptor 2)
- TSG101 (tumor susceptibility 101)
- TTYH2 (tweety family member 2)
- UBC (ubiquitin C)
- VAV3 (vav guanine nucleotide exchange factor 3)
- WASL (WASP like actin nucleation promoting factor)
- WDR44 (WD repeat domain 44)
- WDR6 (WD repeat domain 6)
- WDR77 (WD repeat domain 77)
- WIPF1 (WAS/WASL interacting protein family member 1)
- WIPF2 (WAS/WASL interacting protein family member 2)
- WIPF3 (WAS/WASL interacting protein family member 3)
- YWHAB (tyrosine 3-monooxygenase/tryptophan 5-monooxygenase activation protein beta)
- YWHAE (tyrosine 3-monooxygenase/tryptophan 5-monooxygenase activation protein epsilon)
- YWHAG (tyrosine 3-monooxygenase/tryptophan 5-monooxygenase activation protein gamma)
- YWHAH (tyrosine 3-monooxygenase/tryptophan 5-monooxygenase activation protein eta)
- YWHAQ (tyrosine 3-monooxygenase/tryptophan 5-monooxygenase activation protein theta)
- YWHAZ (tyrosine 3-monooxygenase/tryptophan 5-monooxygenase activation protein zeta)

Link: http://www.ncbi.nlm.nih.gov/gene/8867
